Gene list: PMC10363146-41598 2023 38681 MOESM1 ESM.pdf-413-ZNF584 ZNF584
Species: Homo sapiens
Database: Enrichr library Rummagene transcription factors
Study: PMC10363146
Set type: gene sets mined from supplementary tables of open-access papers
Resource: https://rummagene.com/

Genes (26):
- CCT8L1P (chaperonin containing TCP1 subunit 8 like 1, pseudogene)
- RFPL3 (ret finger protein like 3)
- WAC (WW domain containing adaptor with coiled-coil)
- FGFRL1 (fibroblast growth factor receptor like 1)
- MSMO1 (methylsterol monooxygenase 1)
- RFPL1 (ret finger protein like 1)
- EFEMP1 (EGF-like fibulin extracellular matrix protein 1)
- FMN1 (formin 1)
- ZNF366 (zinc finger protein 366)
- RFPL4AL1 (ret finger protein like 4A like 1)
- ZW10 (zw10 kinetochore protein)
- CARNMT1 (carnosine N-methyltransferase 1)
- BMP3 (bone morphogenetic protein 3)
- CCT8L2 (chaperonin containing TCP1 subunit 8 like 2)
- TMOD3 (tropomodulin 3)
- AFF1 (ALF transcription elongation factor 1)
- HSF1 (heat shock transcription factor 1)
- CTNNA1 (catenin alpha 1)
- RFPL4A (ret finger protein like 4A)
- BTC (betacellulin)
- CCND1 (cyclin D1)
- ABCB6 (ATP binding cassette subfamily B member 6 (LAN blood group))
- PLOD1 (procollagen-lysine,2-oxoglutarate 5-dioxygenase 1)
- ITGAV (integrin subunit alpha V)
- OLIG1 (oligodendrocyte transcription factor 1)
- RFPL2 (ret finger protein like 2)
